# structural constituent of nuclear pore

Organism: Xenopus tropicalis
Source: Gene Ontology annotations
Aspect: molecular function
Evidence codes: IBA biological aspect of ancestor; IEA electronic annotation; ISS sequence or structural similarity

The action of a molecule that contributes to the structural integrity of the nuclear pore complex, a protein-lined channel in the nuclear envelope that allows the transfer of macromolecules.

Genes annotated directly (3):
- nup88 (nucleoporin 88kDa): enables, IEA
- nup35 (nucleoporin 35kDa): enables, IEA
- nup93 (nucleoporin 93kDa): enables, IEA; ISS; IBA

Genes annotated directly: enables, IEA; IBA (7):
nup188, nup107, nup98, nup155, nup133, nup58, nup62

Genes annotated directly: enables, IBA (8):
- gin1 (gypsy retrotransposon integrase 1)
- nup153 (nucleoporin 153kDa)
- nup160 (nucleoporin 160)
- nup205 (nucleoporin 205kDa)
- nup214 (nucleoporin 214)
- nup54 (nucleoporin 54kDa)
- nup85 (nucleoporin 85kDa)
- tpr (translocated promoter region, nuclear basket protein)

Identifier: GO:0017056
Synonyms: nucleocytoplasmic transporter activity
Parent terms: is a structural molecule activity
